Organism: Homo sapiens
Source: Gene Ontology annotations
Aspect: biological process
Evidence codes: IEA electronic annotation; IGI genetic interaction; IMP mutant phenotype; ISS sequence or structural similarity

Genes annotated directly (3):
- PARP14 (poly(ADP-ribose) polymerase family member 14): involved in, IMP PMID:27796300; IEA
- CD40 (CD40 molecule): involved in, IGI with IL4 (has input IL4) PMID:12574355
- CD300LF (CD300 molecule like family member f): involved in, ISS

GO term: positive regulation of interleukin-4-mediated signaling pathway
Any process that activates or increases the frequency, rate or extent of interleukin-4-mediated signaling pathway.
Identifier: GO:1902216
Synonyms: positive regulation of IL-4-mediated signaling pathway; positive regulation of interleukin-4-mediated signalling pathway; up regulation of IL-4-mediated signaling pathway; up regulation of interleukin-4-mediated signaling pathway; up regulation of interleukin-4-mediated signalling pathway; up-regulation of IL-4-mediated signaling pathway
Parent terms: is a positive regulation of cytokine-mediated signaling pathway; is a regulation of interleukin-4-mediated signaling pathway
Regulates: positively regulates interleukin-4-mediated signaling pathway
